# EPHA6

Organism: Homo sapiens
Source: Harmonizome dataset Kinase Library Tyrosine Kinome Atlas
Set type: kinase
Association: substrate-kinase associations from high-thorughput and low-thoroughput phosphoproteomics data
Measurement: protein expression by mass spectrometry

EPH receptor A6.  (NCBI Entrez Gene Database, 285220)

Genes (100):
LSM14B, PLCL2, RABGAP1L, MCEMP1, KLC3, SHTN1, RPS10-NUDT3, RPS10, SYNCRIP, CMPK1, CEACAM3, FHIT, GTF2E1, ZNF598, EIF1B, EIF1, LST1, IKZF3, VSIG4, HBS1L, RAC1, IL1R1, KCNN1, PRRC2B, GTF2F2,
PRRG1, PARP4, UFD1, PNP, PRNP, RABL6, THEMIS2, UBE2E2, UBE2E1, UBE2E3, LY6G6F, CORO1A, GCSAML, UQCR10, PTPRA, PSMC3, TWF1, CNOT9, LRBA, MCC, CENPE, YEATS2, SLC39A3, RGS19, PSMB4,
KCTD12, N4BP3, NDUFS6, CCT7, PTPRE, PRPS1, PPFIBP1, CLNS1A, IFITM2, PTPRB, CLDN4, ARHGEF40, PSME3IP1, DPH6, SHROOM1, CBFB, TRIP11, SH2D1B, ZNF322, PRPS2, VPS28, SLCO3A1, FGD6, MTO1, LAX1,
NECTIN3, SIGLEC10, SHE, TCHP, ASPM, ARG1, TLK2, COPB2, PTPRH, KATNB1, NDUFB5, AFG2B, FKBP6, CPLANE1, MS4A2, LILRB1, FBXO9, ARAP3, CEP43, ZCCHC3, SHMT2, CTNNBL1, CD82, RPL10A, CDK5RAP2
